Organism: Homo sapiens
Source: Enrichr library CellMarker 2024
Set type: marker genes of a cell type
Resource: http://bio-bigdata.hrbmu.edu.cn/CellMarker/

Genes (20):
- PECAM1 (platelet and endothelial cell adhesion molecule 1)
- PTPRC (protein tyrosine phosphatase receptor type C)
- ITGB1 (integrin subunit beta 1)
- ITGA5 (integrin subunit alpha 5)
- ANPEP (alanyl aminopeptidase, membrane)
- MME (membrane metalloendopeptidase)
- KIT (KIT proto-oncogene, receptor tyrosine kinase)
- TFRC (transferrin receptor)
- NT5E (5'-nucleotidase ecto)
- TNFRSF1A (TNF receptor superfamily member 1A)
- CD34 (CD34 molecule)
- CD19 (CD19 molecule)
- NGFR (nerve growth factor receptor)
- ITGAV (integrin subunit alpha V)
- CD44 (CD44 molecule (IN blood group))
- NCAM1 (neural cell adhesion molecule 1)
- ERBB2 (erb-b2 receptor tyrosine kinase 2)
- THY1 (Thy-1 cell surface antigen)
- VCAM1 (vascular cell adhesion molecule 1)
- MCAM (melanoma cell adhesion molecule)

Gene set: Mesenchymal Stem Cell Bone Human
